Organism: Homo sapiens
Source: DisGeNET, all sources
Class: Disease or Syndrome

Score 0.1 to 0.3 (1):
CYP2D6

Score below 0.1, mostly text-mined (15):
DRD2, RYR1, ECT, CPT2, GCH1, HTR1A, HTR2A, PIK3C2A, RENBP, TAF1, DPM2, KCNE3, LRRK2, ANKK1, LOC107987479

Disease: Neuroleptic Malignant Syndrome
UMLS: C0027849
